# TIG

Organism: Homo sapiens
Source: Enrichr library Pfam Domains 2019
Set type: genes whose proteins contain a domain or belong to a family
Resource: https://pfam.xfam.org/

Genes (20):
- EBF1 (EBF transcription factor 1)
- PLXND1 (plexin D1)
- PLXNB2 (plexin B2)
- PLXNB3 (plexin B3)
- MST1R (macrophage stimulating 1 receptor)
- EBF3 (EBF transcription factor 3)
- EXOC2 (exocyst complex component 2)
- CAMTA1 (calmodulin binding transcription activator 1)
- CAMTA2 (calmodulin binding transcription activator 2)
- PKHD1 (PKHD1 ciliary IPT domain containing fibrocystin/polyductin)
- MET (MET proto-oncogene, receptor tyrosine kinase)
- PLXNA4 (plexin A4)
- PKHD1L1 (PKHD1 like 1)
- EBF4 (EBF transcription factor 4)
- PLXNA2 (plexin A2)
- EBF2 (EBF transcription factor 2)
- PLXNA3 (plexin A3)
- PLXNC1 (plexin C1)
- PLXNA1 (plexin A1)
- PLXNB1 (plexin B1)
